# response to electrical stimulus

Organism: Macaca mulatta
Source: Gene Ontology annotations
Aspect: biological process
Evidence codes: IEA electronic annotation

Any process that results in a change in state or activity of a cell or an organism (in terms of movement, secretion, enzyme production, gene expression, etc.) as a result of an electrical stimulus.

Genes annotated directly (1):
- PRICKLE1 (prickle planar cell polarity protein 1): involved in, IEA

Further genes annotated to more specific terms (3):
NEUROD2, PALM, REST

Identifier: GO:0051602
Parent terms: is a response to abiotic stimulus
Child terms with annotated genes: cellular response to electrical stimulus (3)
